positive regulation of ubiquinone biosynthetic process
Drosophila melanogaster, Gene Ontology annotations

Any process that activates or increases the frequency, rate or extent of ubiquinone biosynthetic process.

Identifier: GO:1904775
Synonyms: positive regulation of coenzyme Q biosynthesis; positive regulation of coenzyme Q biosynthetic process; positive regulation of ubiquinone anabolism; positive regulation of ubiquinone biosynthesis; positive regulation of ubiquinone formation; positive regulation of ubiquinone synthesis
Parent terms: is a positive regulation of biosynthetic process; is a regulation of ubiquinone biosynthetic process; is a positive regulation of small molecule metabolic process
Regulates: positively regulates ubiquinone biosynthetic process
Aspect: biological process
Evidence codes: IMP mutant phenotype; ISS sequence or structural similarity

Genes annotated directly (3):
- CG12091 (uncharacterized protein): involved in, IMP PMID:30267671
- CG15035 (uncharacterized protein): involved in, ISS
- fig (fos intronic gene): involved in, ISS
